# Aicardi-Goutieres syndrome 5

Organism: Rattus norvegicus
Source: Rat Genome Database disease ontology annotations
Evidence codes: ISO sequence orthology

A Aicardi-Goutieres syndrome characterized by infantile-onset encephalopathy and intracranial calcifications, cerebrospinal fluid (CSF) lymphocytosis or chilblains, and negative investigations for common prenatal infections and that has material basis in homozygous or compound heterozygous mutation in the SAMHD1 gene on chromosome 20q11.23.

Genes annotated directly (1):
- Samhd1 (SAM and HD domain containing deoxynucleoside triphosphate triphosphohydrolase 1): ISO from OMIM; ISO from ClinVar PMID:16199547; ISO from CTD PMID:19525956

Identifier: DOID:0061359
Synonyms: AGS5
Parent terms: is a Aicardi-Goutieres syndrome; is a autosomal recessive disease
